Gene list: Blood Circulation
Species: Homo sapiens
Database: Enrichr library PhenGenI Association 2021
Set type: genes mapped to variants associated with a trait
Resource: https://www.ncbi.nlm.nih.gov/gap/phegeni

Genes (36):
ADARB2 ATXN1 CADPS2 CICP17 DGKH DIRAS1 DLGAP1 FDFT1 FZD1 GNG7 GPR158 GRIA4 HMCN1 HTR1A ISCA1P1 IZUMO3 LINC01030 LINC01216 LINC01350 LZTS2 NIPA2P1 PGAM1P1 PLK2 PMS2CL POM121L12
PPP3CA PTGER2 RNA5SP273 RNF133 RPS28P8 RPSAP42 SLC5A11 SMAP2 TNFAIP3 TUSC1 TXNDC16
